Gene set: Gastrooesophageal Cancer
Species: Homo sapiens
Database: Harmonizome dataset DisGeNET Gene-Disease Associations
Link: https://www.disgenet.org/browser/0/1/0/C1112160
Set type: disease
Association: gene-disease associations curated from genetic association studies
Measurement: genetic association by data aggregation from genome-wide association and other genetic association studies

Genes (26):
- HGF (hepatocyte growth factor)
- SERPINE1 (serpin family E member 1)
- FGFR2 (fibroblast growth factor receptor 2)
- ALDH1A1 (aldehyde dehydrogenase 1 family member A1)
- TYMS (thymidylate synthetase)
- MST1R (macrophage stimulating 1 receptor)
- KRAS (KRas proto-oncogene, GTPase)
- ABCG2 (ATP binding cassette subfamily G member 2 (JR blood group))
- MAP2K7 (mitogen-activated protein kinase kinase 7)
- EGFR (epidermal growth factor receptor)
- GSTP1 (glutathione S-transferase pi 1)
- ESR2 (estrogen receptor 2)
- PTPN11 (protein tyrosine phosphatase non-receptor type 11)
- CD44 (CD44 molecule (IN blood group))
- CD274 (CD274 molecule)
- PROM1 (prominin 1)
- ESR1 (estrogen receptor 1)
- ERBB2 (erb-b2 receptor tyrosine kinase 2)
- TRIO (trio Rho guanine nucleotide exchange factor)
- UGT2B7 (UDP glucuronosyltransferase family 2 member B7)
- KDR (kinase insert domain receptor)
- SRM (spermidine synthase)
- MET (MET proto-oncogene, receptor tyrosine kinase)
- DPYD (dihydropyrimidine dehydrogenase)
- SPHK1 (sphingosine kinase 1)
- PLG (plasminogen)
